# WAY-353173

Organism: Homo sapiens
Source: Probes & Drugs

Targets (7):
- ALDH1A1 (aldehyde dehydrogenase 1 family member A1): biochemical pActivity 4.4
- KMT2A (lysine methyltransferase 2A): biochemical pActivity 4.65
- MAPT (microtubule associated protein tau): biochemical pActivity 4.85
- MEN1 (menin 1): biochemical pActivity 4.65
- POLB (DNA polymerase beta): biochemical pActivity 4.65
- RORC (RAR related orphan receptor C): biochemical pActivity 4.45
- SMN1 (survival of motor neuron 1, telomeric): biochemical pActivity 5.1
